Organism: Sus scrofa
Source: Gene Ontology annotations
Aspect: biological process
Evidence codes: IBA biological aspect of ancestor; ISS sequence or structural similarity

Genes annotated directly (1):
- HPRT1 (hypoxanthine phosphoribosyltransferase 1): involved in, ISS; IBA

GO term: guanine salvage
Any process that generates guanine, 2-amino-6-hydroxypurine, from derivatives of it without de novo synthesis.
Identifier: GO:0006178
Parent terms: is a purine nucleobase salvage; is a guanine biosynthetic process
